microRNA set: mitochondrion organization (GO:0007005)
Species: Mus musculus
Database: miEAA, GO Annotations indirect mature

microRNAs (143):
mmu-miR-155-5p, mmu-miR-378a-3p, mmu-miR-668-3p, mmu-miR-669e-5p, mmu-let-7b-5p, mmu-miR-29a-3p, mmu-miR-466o-3p, mmu-miR-345-5p, mmu-miR-190a-5p, mmu-miR-297b-3p, mmu-miR-185-5p, mmu-miR-101b-3p, mmu-miR-3082-5p, mmu-miR-466b-3p, mmu-miR-3110-5p, mmu-miR-874-3p, mmu-miR-1199-5p, mmu-miR-467f, mmu-miR-511-3p, mmu-miR-362-3p, mmu-miR-1938, mmu-miR-1933-3p, mmu-miR-324-3p, mmu-miR-466q, mmu-miR-466l-5p,
mmu-miR-455-3p, mmu-miR-1b-5p, mmu-miR-129-5p, mmu-miR-669f-3p, mmu-miR-539-5p, mmu-miR-297b-5p, mmu-miR-1264-3p, mmu-miR-148a-3p, mmu-miR-205-5p, mmu-miR-466m-5p, mmu-miR-466d-5p, mmu-miR-134-5p, mmu-miR-669m-5p, mmu-miR-875-5p, mmu-miR-466i-5p, mmu-miR-3473a, mmu-miR-30e-5p, mmu-miR-26a-5p, mmu-miR-466m-3p, mmu-miR-758-3p, mmu-miR-425-5p, mmu-miR-546, mmu-miR-1892, mmu-miR-882, mmu-miR-3065-5p,
mmu-miR-500-3p, mmu-miR-665-3p, mmu-miR-17-5p, mmu-miR-3074-2-3p, mmu-miR-712-5p, mmu-miR-15a-5p, mmu-miR-3087-3p, mmu-miR-297a-5p, mmu-miR-223-3p, mmu-miR-338-5p, mmu-miR-34b-5p, mmu-miR-21a-5p, mmu-miR-29c-3p, mmu-miR-329-3p, mmu-miR-3067-5p, mmu-miR-3085-3p, mmu-miR-380-5p, mmu-miR-5101, mmu-miR-9-5p, mmu-miR-345-3p, mmu-miR-363-5p, mmu-miR-5098, mmu-miR-129-1-3p, mmu-miR-129-2-3p, mmu-miR-694,
mmu-miR-1187, mmu-miR-1896, mmu-miR-677-5p, mmu-miR-29b-3p, mmu-miR-431-5p, mmu-miR-669c-3p, mmu-miR-105, mmu-miR-501-3p, mmu-miR-466c-3p, mmu-miR-466n-5p, mmu-miR-150-5p, mmu-miR-466f-3p, mmu-miR-124-3p, mmu-miR-466a-3p, mmu-miR-1952, mmu-miR-421-5p, mmu-miR-1198-5p, mmu-miR-7a-5p, mmu-miR-467g, mmu-miR-184-3p, mmu-miR-466e-3p, mmu-miR-466k, mmu-miR-327, mmu-miR-713, mmu-miR-3064-5p,
mmu-miR-466l-3p, mmu-miR-706, mmu-miR-1192, mmu-miR-362-5p, mmu-miR-136-5p, mmu-miR-181a-5p, mmu-miR-696, mmu-miR-741-3p, mmu-miR-335-3p, mmu-miR-759, mmu-miR-5135, mmu-miR-690, mmu-miR-5125, mmu-miR-669m-3p, mmu-miR-149-5p, mmu-miR-1195, mmu-miR-466p-3p, mmu-miR-495-3p, mmu-miR-466p-5p, mmu-miR-5120, mmu-miR-3089-5p, mmu-miR-24-3p, mmu-miR-466d-3p, mmu-miR-541-5p, mmu-miR-3057-5p,
mmu-miR-101a-3p, mmu-miR-466j, mmu-miR-297c-5p, mmu-miR-1943-5p, mmu-miR-466e-5p, mmu-miR-3066-5p, mmu-miR-466a-5p, mmu-miR-466h-5p, mmu-miR-466i-3p, mmu-miR-3470b, mmu-miR-883a-5p, mmu-miR-340-5p, mmu-miR-466n-3p, mmu-miR-703, mmu-miR-1906, mmu-miR-3113-5p, mmu-miR-216b-5p, mmu-miR-144-3p
